# regulation of vesicle fusion

Organism: Saccharomyces cerevisiae S288C
Source: Gene Ontology annotations
Aspect: biological process
Evidence codes: IEA electronic annotation

Any process that modulates the frequency, rate or extent of vesicle fusion.

Genes annotated directly (1):
- VPS45 (Vps45p): involved in, IEA

Further genes annotated to more specific terms (5):
- HRR25 (serine/threonine protein kinase HRR25)
- SEC1 (Sec1p)
- SEC6 (SNARE-binding exocyst subunit SEC6)
- SED5 (t-SNARE syntaxin)
- SLY1 (syntaxin-binding protein)

Identifier: GO:0031338
Parent terms: is a regulation of organelle organization; is a regulation of vesicle-mediated transport
Regulates: regulates vesicle fusion
Child terms with annotated genes: negative regulation of vesicle fusion (1); positive regulation of vesicle fusion (4); regulation of vesicle fusion with Golgi apparatus (1)
